endoplasmic reticulum tubular network formation
Homo sapiens, Gene Ontology annotations

The aggregation, arrangement and bonding together of a set of components to form the endoplasmic reticulum (ER) tubular network. The ER tubular network is the ER part that comprises the membranes with high curvature in cross-section.

Identifier: GO:0071787
Synonyms: endoplasmic reticulum tubular network assembly; ER tubular network assembly; ER tubular network formation
Parent terms: is a cellular component assembly; is a endoplasmic reticulum tubular network organization
Aspect: biological process
Evidence codes: IBA biological aspect of ancestor; IDA direct assay; IEA electronic annotation; IMP mutant phenotype

Genes annotated directly (6):
- ARL6IP1 (ARL6 interacting reticulophagy regulator 1): involved in, IDA PMID:24262037; IBA
- RTN1 (reticulon 1): involved in, IBA
- RTN2 (reticulon 2): involved in, IBA
- RTN3 (reticulon 3): involved in, IDA PMID:25612671; IBA; IEA
- RTN4 (reticulon 4): involved in, IDA PMID:24262037; IDA PMID:25612671; IBA
- ZFYVE27 (zinc finger FYVE-type containing 27): involved in, IMP PMID:23969831; IMP PMID:24668814; IEA; IBA
